Organism: Drosophila melanogaster
Source: FlyEnrichr library GO Molecular Function 2018
Set type: genes annotated to a Gene Ontology molecular function

Genes (13):
Ae2 Atpalpha iav na Ndae1 Nha1 Nha2 nompC nrv1 nrv2 pain Tmc trpl

Gene list: ion transmembrane transporter activity (GO:0015075)
